CD28 co-stimulation
Rattus norvegicus, Reactome, Enrichment Map gene sets

Identifier: 10185011
Note: members projected from human orthologs

Genes (48):
- Akt1 (AKT serine/threonine kinase 1)
- Akt2 (AKT serine/threonine kinase 2)
- Akt3 (AKT serine/threonine kinase 3)
- Cd28 (Cd28 molecule)
- Cd80 (Cd80 molecule)
- Cd86 (CD86 molecule)
- Cdc42 (cell division cycle 42)
- Ctla4 (cytotoxic T-lymphocyte-associated protein 4)
- Fyn (FYN proto-oncogene, Src family tyrosine kinase)
- Grap2 (GRB2-related adaptor protein 2)
- Grb2 (growth factor receptor bound protein 2)
- Lck (LCK proto-oncogene, Src family tyrosine kinase)
- Lyn (LYN proto-oncogene, Src family tyrosine kinase)
- Map3k14 (mitogen-activated protein kinase kinase kinase 14)
- Map3k8 (mitogen-activated protein kinase kinase kinase 8)
- Mapkap1 (MAPK associated protein 1)
- Mlst8 (MTOR associated protein MLST8)
- Mtor (mechanistic target of rapamycin kinase)
- Pak1 (p21 (RAC1) activated kinase 1)
- Pak2 (p21 (RAC1) activated kinase 2)
- Pak3 (p21 (RAC1) activated kinase 3)
- Pdpk1 (3-phosphoinositide dependent protein kinase-1)
- Pik3ca (phosphatidylinositol-4,5-bisphosphate 3-kinase, catalytic subunit alpha)
- Pik3cb (phosphatidylinositol-4,5-bisphosphate 3-kinase, catalytic subunit beta)
- Pik3cd (phosphatidylinositol-4,5-bisphosphate 3-kinase, catalytic subunit delta)
- Pik3cg (phosphatidylinositol-4,5-bisphosphate 3-kinase, catalytic subunit gamma)
- Pik3r1 (phosphoinositide-3-kinase regulatory subunit 1)
- Pik3r2 (phosphoinositide-3-kinase regulatory subunit 2)
- Pik3r3 (phosphoinositide-3-kinase regulatory subunit 3)
- Pik3r5 (phosphoinositide-3-kinase, regulatory subunit 5)
- Pik3r6 (phosphoinositide-3-kinase, regulatory subunit 6)
- Ppp2ca (protein phosphatase 2 catalytic subunit alpha)
- Ppp2cb (protein phosphatase 2 catalytic subunit beta)
- Ppp2r1a (protein phosphatase 2 scaffold subunit A alpha)
- Ppp2r1b (protein phosphatase 2 scaffold subunit A beta)
- Ppp2r5a (protein phosphatase 2, regulatory subunit B', alpha)
- Ppp2r5b (protein phosphatase 2, regulatory subunit B', beta)
- Ppp2r5c (protein phosphatase 2, regulatory subunit B', gamma)
- Ppp2r5d (protein phosphatase 2, regulatory subunit B', delta)
- Ppp2r5e (protein phosphatase 2 regulatory subunit B', epsilon)
- Prr5 (proline rich 5)
- Rac1 (Rac family small GTPase 1)
- Rictor (RPTOR independent companion of MTOR, complex 2)
- Src (SRC proto-oncogene, non-receptor tyrosine kinase)
- Them4 (thioesterase superfamily member 4)
- Trib3 (tribbles pseudokinase 3)
- Vav1 (vav guanine nucleotide exchange factor 1)
- Yes1 (YES proto-oncogene 1, Src family tyrosine kinase)
